regulation of signal transduction
Homo sapiens, Harmonizome dataset GO Biological Process Annotations 2015

Any process that modulates the frequency, rate or extent of signal transduction. (Gene Ontology, GO_0009966)

Link: http://amigo.geneontology.org/amigo/term/GO:0009966
Set type: biological process

Genes (2264):
A2M, AAK1, ABCA1, ABCA7, ABHD6, ABL1, ABL2, ABR, ABRA, ACAA2, ACKR3, ACOD1, ACP3, ACTN2, ACVR1, ACVR1B, ACVR2A, ACVR2B, ACVRL1, ADA, ADAM17, ADAM8, ADAM9, ADAMTS12, ADAMTS20,
ADAMTS3, ADAMTSL2, ADAR, ADCYAP1, ADGRA2, ADGRG1, ADH7, ADIPOQ, ADIPOR1, ADORA1, ADORA2B, ADORA3, ADRA1A, ADRA1B, ADRA2A, ADRA2B, ADRA2C, ADRB1, ADRB2, ADRB3, AFAP1, AFAP1L2, AGPAT1, AGPAT2, AGRN,
AGT, AGTR2, AHSG, AIDA, AIP, AJUBA, AKAP10, AKAP11, AKAP12, AKAP13, AKAP3, AKAP4, AKAP5, AKAP6, AKR1C2, AKR1C3, AKT1, AKT1S1, ALK, ALOX12B, ALOX15, ALOX15B, ALS2, AMBP, AMER1,
AMER2, AMHR2, ANGPT1, ANKRD1, ANKRD17, ANKRD26, ANKRD54, ANKRD6, ANXA2, AP2A1, AP2A2, AP2B1, AP2M1, AP2S1, APAF1, APC, APC2, APCDD1, APIP, APLP2, APOA1, APOC3, APOD, APOE, APOL3,
APP, AR, ARAF, ARAP1, ARAP2, ARAP3, ARF6, ARHGAP1, ARHGAP10, ARHGAP11A, ARHGAP11B, ARHGAP12, ARHGAP15, ARHGAP17, ARHGAP18, ARHGAP19, ARHGAP20, ARHGAP22, ARHGAP23, ARHGAP24, ARHGAP25, ARHGAP26, ARHGAP29, ARHGAP30, ARHGAP31,
ARHGAP32, ARHGAP33, ARHGAP35, ARHGAP36, ARHGAP39, ARHGAP4, ARHGAP44, ARHGAP45, ARHGAP5, ARHGAP6, ARHGAP8, ARHGAP9, ARHGDIA, ARHGDIB, ARHGDIG, ARHGEF1, ARHGEF11, ARHGEF12, ARHGEF16, ARHGEF17, ARHGEF18, ARHGEF2, ARHGEF3, ARHGEF6, ARHGEF7,
ARHGEF9, ARL2BP, ARL6, ARL6IP5, ARNT, ARRB1, ARRB2, ARRDC3, ASCL1, ASH1L, ASPM, ASPN, ASXL1, ASXL2, ATM, ATP2B4, ATP2C1, ATP5IF1, ATP6AP1, ATP6AP2, ATP6V0C, ATP6V1C2, ATR, ATXN1, ATXN7,
AURKC, AVP, AVPI1, AXIN1, AXIN2, AXL, BAD, BAG4, BAG5, BAIAP2L1, BAK1, BAMBI, BANK1, BARX1, BAX, BAZ1B, BCAP31, BCL10, BCL2, BCL2A1, BCL2L1, BCL2L10, BCL2L11, BCL2L12, BCL2L2,
BCL3, BCL6, BCL9, BCL9L, BCLAF1, BCR, BDKRB2, BECN2, BEND6, BICC1, BICD1, BID, BIK, BIRC2, BIRC3, BIRC5, BIRC6, BIRC7, BIRC8, BLNK, BMAL1, BMF, BMP10, BMP15, BMP2,
BMP3, BMP4, BMP5, BMP6, BMP7, BMP8A, BMP8B, BMPER, BMPR1A, BMPR1B, BMPR2, BNIP3, BPIFB1, BRAF, BRAP, BRCA1, BRD4, BST2, BTRC, BUB1, C18orf32, C1QBP, C1QL4, C1QTNF1, C1QTNF12,
C1QTNF2, C1QTNF3, C2CD3, C3, C5, C5AR1, C5AR2, CACNA1F, CACNG2, CACNG3, CACNG4, CACNG5, CACNG7, CACNG8, CACTIN, CALR, CAMK2B, CAMK2D, CANT1, CAPN3, CAPRIN2, CARD10, CARD11, CARD14, CARD19,
CARD8, CARD9, CARM1, CARTPT, CASP1, CASP10, CASP2, CASP8, CAT, CAV1, CAV2, CAV3, CAVIN3, CBL, CBLB, CBLC, CBY1, CC2D1A, CCAR2, CCBE1, CCDC22, CCL19, CCL21, CCL3, CCL5,
CCN1, CCN2, CCND1, CCNQ, CCNY, CCR1, CCR7, CD109, CD180, CD226, CD24, CD27, CD28, CD300A, CD36, CD3E, CD4, CD40, CD44, CD46, CD55, CD63, CD74, CD80, CD81,
CD8A, CDC34, CDC37, CDC42, CDC42SE2, CDC73, CDH1, CDH13, CDH2, CDH3, CDK1, CDK10, CDK12, CDK14, CDK5, CDK5RAP3, CDKN1C, CDKN2AIP, CDKN2B, CDKN2D, CDON, CER1, CFLAR, CHAC1, CHD5,
CHD8, CHI3L1, CHN1, CHN2, CHP1, CHP2, CHRD, CHRDL1, CHRDL2, CHST11, CHSY1, CHUK, CIB1, CIDEA, CIDEB, CILP, CISH, CITED1, CITED2, CLCF1, CLEC6A, CLNK, CLOCK, CLTA, CLU,
CMKLR1, CMTM3, CMYA5, CNGA1, CNGB1, CNIH2, CNIH3, CNKSR2, CNKSR3, CNMD, CNOT1, CNOT2, CNOT9, CNTF, CNTN2, CNTNAP1, COA8, COL1A1, COL2A1, COL3A1, COPS5, COPS8, CRADD, CRB2, CREB3,
CREB3L1, CREBBP, CREBRF, CRH, CRHBP, CRHR2, CRIPAK, CRIPTO, CRK, CRKL, CRLF1, CRLF3, CRTC3, CRY1, CRY2, CSF1, CSF1R, CSF2, CSF3, CSK, CSNK1A1, CSNK1D, CSNK1G2, CSNK2A1, CSNK2B,
CSPG4, CTBP2, CTDNEP1, CTF1, CTH, CTHRC1, CTNNA1, CTNNB1, CTNNBIP1, CTNND1, CTSC, CTSH, CTTN, CUL3, CX3CL1, CX3CR1, CXCL10, CXCL11, CXCL12, CXCL8, CXCL9, CXCR4, CXXC5, CYLD, CYP1B1,
CYP26A1, CYP26B1, CYP26C1, CYP27B1, CYP7B1, CYSLTR2, DAB1, DAB2, DAB2IP, DACT1, DACT2, DACT3, DAG1, DAND5, DAPK1, DAPK2, DAPK3, DAXX, DBH, DBNL, DCC, DCDC2, DDIT3, DDIT4, DDIT4L,
DDRGK1, DDX17, DDX3X, DDX5, DDX60, DEDD2, DEFB114, DENND1A, DENND4B, DEPDC1B, DEPDC7, DEPTOR, DGKI, DGKZ, DHRS3, DHX58, DIPK2A, DIRAS1, DIRAS2, DISC1, DIXDC1, DKK1, DKK2, DKK3, DKK4,
DLC1, DLG1, DLG4, DLK1, DLK2, DLL1, DLX1, DLX2, DLX5, DMRT1, DMTN, DNAAF4, DNAJA1, DNAJC27, DNM1L, DOT1L, DRAXIN, DRD2, DRD3, DRD4, DSTYK, DTNBP1, DTX1, DUSP1, DUSP10,
DUSP14, DUSP15, DUSP16, DUSP18, DUSP19, DUSP2, DUSP21, DUSP22, DUSP26, DUSP3, DUSP4, DUSP5, DUSP6, DUSP7, DUSP8, DUSP9, DVL1, DVL2, DVL3, DYNC2H1, DYNLL1, DYNLL2, DYNLT1, DYRK1A, E2F1,
ECM1, ECT2, EDA, EDA2R, EDAR, EDN1, EDN3, EDNRA, EEF1D, EEF1E1, EFNA1, EGF, EGFL7, EGFR, EGR1, EI24, EID2, EIF2A, EIF2AK2, EIF2AK3, ELANE, ELAPOR1, ELF1, ELL3, ELP2,
EMD, EMP2, ENG, ENPP1, ENTPD5, EP300, EPGN, EPHA2, EPHA4, EPHA7, EPHA8, EPHB1, EPN1, EPO, EPS15, EPS15L1, EPS8, EPS8L1, EPS8L2, ERBB2, ERBB3, ERBB4, ERCC6, EREG, ERN1,
ERP29, ERRFI1, ESM1, ESR1, ESR2, EVC, EYA1, EZH2, F10, F2, F2R, F2RL1, F3, F7, FADD, FAF1, FAIM2, FAM110C, FAM13A, FAM13B, FAM162A, FAM20C, FAM89B, FAS, FASLG,
FBH1, FBN1, FBN2, FBP1, FBXL15, FBXL2, FBXO9, FBXW11, FBXW7, FCER1A, FCRL2, FCRL5, FEM1B, FER, FFAR4, FGA, FGB, FGD1, FGD2, FGD3, FGD4, FGF1, FGF10, FGF16, FGF18,
FGF19, FGF2, FGF20, FGF21, FGF23, FGF4, FGF9, FGFBP1, FGFBP3, FGFR1, FGFR2, FGFR3, FGFR4, FGG, FGR, FIGNL1, FIS1, FKBP1A, FKBP8, FKTN, FLCN, FLNA, FLOT1, FLT1, FLT3,
FLT4, FNIP1, FNTA, FOXA1, FOXA2, FOXD1, FOXH1, FOXL1, FOXM1, FOXO1, FOXO3, FOXP1, FPR1, FRAT1, FRAT2, FRS2, FRZB, FST, FSTL3, FURIN, FUZ, FXN, FYN, FZD1, FZD10,
FZD2, FZD4, FZD5, FZD6, FZD7, FZD8, G0S2, G2E3, G3BP1, G3BP2, GAB1, GADD45A, GADD45B, GADD45G, GALNT11, GAREM1, GAS1, GAS6, GATA1, GATA2, GATA3, GATA4, GBA1, GCG, GCLC,
GCLM, GCNT2, GCSAM, GDF1, GDF10, GDF11, GDF15, GDF2, GDF3, GDF5, GDF6, GDF7, GDF9, GDI1, GDI2, GDNF, GDPD5, GFI1, GFRAL, GH1, GHR, GHRH, GHRHR, GHRL, GHSR,
GIP, GIPC1, GIPR, GIT1, GIT2, GJA1, GLG1, GLI1, GLI2, GLI3, GLIPR2, GLIS2, GLRX2, GMIP, GNA12, GNAI2, GNAT1, GNB1, GNB5, GNG3, GNG4, GNG7, GNGT1, GOLPH3, GOLT1B,
GPAT3, GPC1, GPC3, GPD1L, GPER1, GPHB5, GPR143, GPR158, GPR161, GPR183, GPR21, GPR37, GPR37L1, GPR55, GPRASP1, GPRC5B, GPS1, GPS2, GPSM1, GPSM3, GPX1, GRAP, GRAP2, GRB10, GRB14,
GRB2, GRB7, GREM1, GREM2, GRIK2, GRIN2B, GRINA, GRK1, GRK2, GRK3, GRK4, GRK5, GRK6, GRK7, GRM1, GRM4, GRM5, GSC, GSDME, GSG1L, GSK3A, GSK3B, GSN, GSTP1, GSX2,
GUCA1A, GUCA1B, GUCA1C, GUCY2D, GUCY2F, GZMB, HACD3, HAND2, HAP1, HAX1, HBEGF, HCST, HDAC1, HDAC2, HDAC3, HDAC6, HECW1, HERPUD1, HES1, HES5, HEXIM1, HEY1, HEY2, HEYL, HFE,
HGF, HGS, HHEX, HHIP, HIC1, HIF1A, HIF1AN, HIGD1A, HIPK1, HIPK2, HIPK3, HIPK4, HMGB2, HMGCR, HMGXB4, HMOX1, HNF1B, HOMER1, HOMER2, HOXA13, HPSE, HPX, HRAS, HRG, HRH4,
HRK, HSH2D, HSP90AB1, HSPA5, HSPB1, HTR2A, HTR2B, HTR2C, HTR6, HTRA1, HTRA2, HTRA3, HTRA4, HTT, HYAL2, HYOU1, ICAM1, ICMT, ID1, IER3, IFI6, IFNA10, IFNA14, IFNA16, IFNA17,
IFNA2, IFNA21, IFNA4, IFNA5, IFNA6, IFNA7, IFNA8, IFNAR1, IFNAR2, IFNB1, IFNG, IFNGR1, IFNGR2, IFNL1, IFT122, IFT172, IFT20, IFT54, IFT80, IFT88, IGBP1, IGF1, IGF1R, IGF2, IGFBP1,
IGFBP2, IGFBP3, IGFBP4, IGFBP5, IGFBP6, IHH, IKBKB, IKBKE, IKBKG, IL10, IL11, IL12A, IL12B, IL13, IL15, IL17F, IL18, IL18BP, IL18R1, IL19, IL1A, IL1B, IL1RN, IL2, IL20,
IL20RA, IL21, IL22RA2, IL23A, IL23R, IL24, IL26, IL3, IL31RA, IL33R, IL36RN, IL4, IL5, IL6, IL6R, IL6ST, IL7, ILK, INCA1, ING2, ING5, INHA, INHBA, INHBB, INHBC,
INHBE, INPP4B, INPP5B, INPP5F, INPP5K, INS, INSR, INTU, INVS, IQGAP3, IRAK1, IRAK2, IRAK3, IRAK4, IRF1, IRF3, IRF4, IRF7, IRS1, IRS4, ISL1, ITCH, ITGA1, ITGA3, ITGA5,
ITGA6, ITGA8, ITGAL, ITGAV, ITGB1, ITGB1BP1, ITGB3, ITM2C, ITPKB, ITPR1, ITSN1, ITSN2, IVNS1ABP, JAG1, JAK1, JAK2, JAK3, JUP, KALRN, KANK1, KANK2, KCNN4, KCTD11, KCTD12, KCTD13,
KCTD16, KCTD8, KDM1A, KDR, KHDRBS1, KIDINS220, KIF14, KIF26A, KIF7, KISS1R, KIT, KITLG, KL, KLB, KLF4, KLHL12, KLK14, KLK5, KLK6, KMT2D, KMT5A, KRAS, KREMEN1, KREMEN2, KSR1,
L1CAM, LAMTOR1, LAMTOR2, LAMTOR3, LAMTOR4, LAMTOR5, LANCL2, LASP1, LAT, LATS1, LATS2, LAX1, LBP, LCK, LDLRAD4, LDLRAP1, LECT2, LEF1, LEFTY1, LEFTY2, LEMD2, LEMD3, LEP, LEPROT, LFNG,
LGALS1, LGALS3, LGALS9, LGMN, LGR4, LGR5, LGR6, LHCGR, LIF, LIMD1, LIMS1, LIMS2, LITAF, LMBRD1, LMCD1, LMNA, LMO3, LPAR1, LPAR2, LPAR3, LPXN, LRG1, LRIG2, LRIT3, LRP1,
LRP4, LRP5, LRP6, LRPAP1, LRRK1, LRRK2, LSM14A, LTBP1, LTBP4, LTBR, LTF, LURAP1, LY86, LY96, LYN, LZTS2, MACF1, MAD2L2, MADD, MAGEA1, MAGED1, MAGI2, MAGI3, MAL, MALT1,
MAP2K1, MAP2K2, MAP2K3, MAP2K4, MAP2K5, MAP2K6, MAP2K7, MAP3K1, MAP3K10, MAP3K11, MAP3K12, MAP3K13, MAP3K14, MAP3K15, MAP3K19, MAP3K2, MAP3K20, MAP3K21, MAP3K3, MAP3K4, MAP3K5, MAP3K6, MAP3K7, MAP3K8, MAP3K9,
MAP4K1, MAP4K2, MAP4K4, MAP4K5, MAPK1, MAPK10, MAPK11, MAPK14, MAPK3, MAPK7, MAPK8, MAPK8IP1, MAPK8IP2, MAPK8IP3, MAPK9, MAPKAP1, MAPKAPK2, MAPKAPK3, MAPKAPK5, MARVELD3, MAS1, MAVS, MBD2, MBD5, MBIP,
MC1R, MCC, MCF2, MCF2L, MCL1, MDFI, MDFIC, MDM2, MECOM, MED1, MED12, MED16, MEF2C, MEIS3, MEN1, MESP1, MET, METAP1, METAP2, MFF, MFN2, MFNG, MGLL, MGRN1, MIB2,
MID1, MID2, MIER1, MIF, MINK1, MISO1, MLLT11, MLLT3, MLST8, MMD2, MMP3, MMP9, MMRN2, MNT, MOAP1, MOG, MOS, MPP7, MPV17L, MRTFA, MST1R, MSTN, MSX1, MSX2, MT3,
MTCH1, MTDH, MTMR4, MTOR, MUC1, MUC20, MUL1, MVB12A, MVB12B, MYADM, MYC, MYD88, MYDGF, MYH9, MYO1C, MYO5A, MYO9A, MYO9B, MYOC, MYOCD, MYOF, MYORG, NACC2, NAIP, NANOG,
NANOS3, NBR1, NCK1, NCK2, NCLN, NCOA2, NCOA3, NCOA5, NCOR1, NDFIP1, NDFIP2, NDRG2, NDRG4, NDUFA13, NDUFS3, NEDD4, NEDD4L, NEK1, NEK10, NEK6, NEK7, NEK8, NENF, NET1, NETO2,
NEURL1, NEUROD1, NEUROD2, NF1, NF2, NFAM1, NFAT5, NFATC4, NFE2L2, NFKB1, NFKBIA, NFKBID, NFKBIL1, NGEF, NGF, NGFR, NHERF1, NHERF2, NKD1, NKD2, NKX2-1, NKX2-5, NKX3-1, NLE1, NLGN1,
NLGN2, NLGN3, NLK, NLRC3, NLRC4, NLRC5, NLRP12, NLRP3, NLRP6, NLRX1, NME5, NMT1, NMT2, NOC2L, NOD1, NOD2, NODAL, NOG, NOL3, NONO, NOS1, NOS1AP, NOS3, NOTCH1, NOTCH2,
NOX1, NOX4, NPFFR2, NPHP3, NPHP4, NPNT, NPTN, NR0B1, NR1D1, NR1H2, NR1H3, NR2C1, NR3C1, NRARP, NRAS, NREP, NRG1, NRK, NRP1, NTF3, NTRK1, NTRK2, NTRK3, NUAK1, NUAK2,
NUMB, NUP62, NXN, OBSCN, OCRL, OFD1, OGT, OLFM4, ONECUT1, ONECUT2, OPA1, OPHN1, OPRM1, OPTN, OSBPL8, OSM, OTUD7B, OTX2, P2RX2, P2RX3, P2RX4, P2RX5, P2RX7, P2RY1, P4HB,
PADI2, PAFAH1B1, PAG1, PAK1, PAK1IP1, PAK2, PAK3, PAK5, PALM, PALM3, PAQR3, PARK7, PARL, PARP1, PAWR, PBK, PBLD, PCGF2, PCSK6, PCSK9, PDCD10, PDCD4, PDCD5, PDCD6, PDCD7,
PDCL, PDE10A, PDE3B, PDE4A, PDE4D, PDE5A, PDE6A, PDE6B, PDE6G, PDE6H, PDGFA, PDGFB, PDGFRA, PDGFRB, PDIA2, PDIA3, PDILT, PDPK1, PDX1, PEA15, PEG10, PELI1, PELI2, PELI3, PER1,
PEX5L, PF4, PFDN5, PGAP2, PHACTR4, PHB1, PHB2, PHF14, PHIP, PHLDA3, PHPT1, PIAS1, PIAS2, PIAS4, PID1, PIDD1, PIGU, PIK3AP1, PIK3CB, PIK3CG, PIK3IP1, PIK3R1, PIK3R2, PIK3R5, PIK3R6,
PIM2, PIN1, PINK1, PJA2, PKD2, PKHD1, PKN1, PLA2G1B, PLA2G2A, PLA2G5, PLA2G6, PLA2R1, PLAGL2, PLAU, PLAUR, PLCB1, PLCE1, PLCG1, PLCL2, PLEK, PLEKHA1, PLEKHF1, PLEKHG2, PLEKHG5, PLIN5,
PLK2, PLPP3, PLSCR1, PLXNB1, PMAIP1, PMEPA1, PML, POGLUT1, POR, POSTN, POU1F1, PPARD, PPARG, PPARGC1A, PPARGC1B, PPEF1, PPEF2, PPIF, PPM1A, PPM1B, PPP1CA, PPP1CB, PPP1CC, PPP1R15A, PPP1R16B,
PPP1R2, PPP1R9B, PPP2CA, PPP2CB, PPP2R1A, PPP2R1B, PPP3CC, PPP3R1, PPP5C, PRAME, PRAMEF1, PRAMEF15, PRAMEF16, PRAMEF17, PRAMEF2, PRAMEF22, PRAMEF6, PRCP, PRDM1, PRDM14, PRDM16, PRDX1, PRELID1, PRICKLE1, PRKAA1,
PRKAA2, PRKACA, PRKACB, PRKCA, PRKCB, PRKCD, PRKCE, PRKCH, PRKCQ, PRKCZ, PRKD1, PRKD2, PRKN, PRKRA, PRL, PRMT2, PRNP, PROK1, PROK2, PRR5, PRR5L, PRRX1, PRRX2, PSAP, PSEN1,
PSEN2, PSMA1, PSMA2, PSMA3, PSMA4, PSMA5, PSMA6, PSMA7, PSMA8, PSMB1, PSMB10, PSMB11, PSMB2, PSMB3, PSMB4, PSMB5, PSMB6, PSMB7, PSMB8, PSMB9, PSMC1, PSMC2, PSMC3, PSMC4, PSMC5,
PSMC6, PSMD1, PSMD10, PSMD11, PSMD12, PSMD13, PSMD14, PSMD2, PSMD3, PSMD4, PSMD5, PSMD6, PSMD7, PSMD8, PSMD9, PSME1, PSME2, PSME3, PSME4, PSMF1, PTCH1, PTCH2, PTEN, PTGDR2, PTGIR,
PTGIS, PTGS2, PTH, PTK2, PTK2B, PTPN1, PTPN11, PTPN13, PTPN2, PTPN22, PTPN6, PTPRC, PTPRE, PTPRJ, PTPRO, PTPRR, PXDN, PXN, PYCARD, RAB23, RAB7A, RAB7B, RABGEF1, RAC1, RAC2,
RAC3, RACGAP1, RACK1, RAD9A, RAF1, RALBP1, RALGPS1, RAMP1, RAMP2, RAMP3, RANBP9, RAP1A, RAP1B, RAP2A, RAPGEF1, RAPGEF2, RARA, RASA1, RASA2, RASA3, RASA4, RASAL1, RASAL2, RASAL3, RASD2,
RASGEF1A, RASGRF1, RASGRF2, RASGRP1, RASGRP4, RASSF2, RB1, RB1CC1, RBCK1, RBPJ, RBPMS, RBX1, RC3H1, RC3H2, RCAN1, RCAN2, RCAN3, RCVRN, RDH11, REL, RELA, RELN, REN, RET, RFFL,
RFNG, RFX4, RGN, RGS1, RGS10, RGS11, RGS12, RGS13, RGS14, RGS16, RGS17, RGS18, RGS19, RGS2, RGS20, RGS21, RGS22, RGS3, RGS4, RGS5, RGS6, RGS7, RGS7BP, RGS8, RGS9,
RGS9BP, RGSL1, RHBDF1, RHEB, RHO, RHOA, RHOB, RHOBTB1, RHOBTB2, RHOC, RHOD, RHOF, RHOG, RHOH, RHOJ, RHOQ, RHOT1, RHOT2, RHOU, RHOV, RIC8B, RICTOR, RINT1, RIPK1, RIPK2,
RIPK3, RITA1, RMP64, RNF111, RNF115, RNF126, RNF14, RNF146, RNF149, RNF220, RNF31, RNF34, RNF41, RNF43, RNF6, ROBO1, ROR2, RORA, ROS1, RPGRIP1L, RPH3AL, RPS27A, RPS3, RPS6KA6, RPS6KB1,
RPTOR, RRAGA, RRAGB, RRAGC, RRAGD, RRAS, RRM2B, RRN3, RS1, RSAD2, RSPO1, RSPO2, RSPO3, RSPO4, RUNX1, RUNX2, RUNX3, RUSC1, RWDD3, RYK, S100A12, S100A13, S100A4, S100A7, S100A8,
S100A9, S100B, S1PR2, SAA1, SAG, SALL1, SALL3, SASH1, SBK2, SCAI, SCG2, SCIMP, SCRT2, SCYL2, SDCBP, SDHAF2, SECTM1, SELENOS, SELP, SEMA4C, SEMA4D, SEMA5A, SEMA7A, SENP2, SEPTIN4,
SERINC3, SERPINA12, SERPINB3, SERPINE1, SERPINE2, SERPINF2, SESN1, SESN3, SEZ6, SEZ6L, SFN, SFPQ, SFRP1, SFRP2, SFRP4, SFRP5, SGMS1, SGSM3, SH2B2, SH2D1A, SH2D2A, SH2D3A, SH2D3C, SH3BGR, SH3BGRL,
SH3BP2, SH3BP4, SH3GL2, SH3KBP1, SH3RF1, SH3TC2, SHANK1, SHANK3, SHARPIN, SHB, SHC1, SHC2, SHH, SHISA5, SHOC2, SHOX2, SIAH1, SIAH2, SIGIRR, SIGLEC1, SIK2, SIRT1, SIX3, SKAP1, SKAP2,
SKI, SKIL, SKOR1, SKOR2, SKP2, SLA, SLA2, SLC20A1, SLC25A5, SLC35B2, SLC35C1, SLC35F6, SLC35H1, SLC38A9, SLC44A2, SLC9A1, SLC9A6, SLIT2, SLIT3, SMAD2, SMAD3, SMAD4, SMAD6, SMAD7, SMARCA4,
SMO, SMPD1, SMURF1, SMURF2, SMYD2, SNAI1, SNAI2, SNCA, SNF8, SNW1, SNX13, SNX14, SNX25, SNX3, SNX6, SOCS1, SOCS2, SOCS3, SOCS4, SOCS5, SOCS6, SOCS7, SOD1, SOD2, SORBS1,
SORBS3, SORL1, SOS1, SOS2, SOST, SOSTDC1, SOX10, SOX11, SOX17, SOX2, SOX4, SOX7, SOX9, SP100, SPAG9, SPART, SPHK1, SPHKAP, SPIN1, SPINK1, SPOP, SPRED1, SPRED2, SPRED3, SPRY1,
SPRY2, SPRY3, SPRY4, SQSTM1, SRA1, SRC, SRGAP1, SRGAP2, SRGAP3, SRPX, SSTR4, SSX2IP, ST20, STAM, STAM2, STAMBP, STAP1, STARD10, STARD13, STARD8, STAT1, STAT2, STAT3, STEAP3, STK11,
STK16, STK25, STK3, STK36, STK38, STK4, STK40, STMN3, STRA6, STRADB, STRAP, STRN3, STUB1, STX4, STYX, SUFU, SULF1, SULF2, SUMO1, SYDE1, SYDE2, SYK, SYNGAP1, SYNJ2BP, SYP,
SYVN1, TAB1, TAB2, TAB3, TAF9, TAF9B, TAGAP, TAOK1, TAOK2, TAOK3, TAX1BP3, TBC1D10C, TBC1D7, TBK1, TBX1, TBX18, TBX20, TCF21, TCF7L1, TCF7L2, TCTN1, TEK, TELO2, TENM1, TERF2IP,
TERT, TESPA1, TFAP2A, TFAP2B, TFAP4, TFDP1, TFF2, TFG, TGFA, TGFB1, TGFB1I1, TGFB2, TGFB3, TGFBR1, TGFBR2, TGFBR3, TGIF1, TGM2, THBS1, THPO, THRA, THY1, TIAM1, TIAM2, TICAM1,
TIMP1, TIMP2, TIPE1, TIRAP, TLE1, TLE2, TLE5, TLR2, TLR3, TLR4, TLR5, TLR6, TLR7, TLR9, TMBIM1, TMBIM4, TMBIM6, TMC8, TMED4, TMEM101, TMEM102, TMEM127, TMEM161A, TMEM198, TMEM204,
TMEM237, TMEM9B, TMOD2, TMPRSS6, TNF, TNFAIP1, TNFAIP3, TNFRSF10A, TNFRSF10B, TNFRSF11A, TNFRSF12A, TNFRSF19, TNFRSF1A, TNFSF10, TNFSF11, TNFSF14, TNFSF15, TNIK, TNIP1, TNIP2, TNIP3, TNK1, TNKS, TNKS2, TNXB,
TOB1, TP53, TP53BP2, TP53INP1, TP63, TP73, TPD52L1, TPT1, TRABD2A, TRABD2B, TRADD, TRAF1, TRAF2, TRAF3IP2, TRAF4, TRAF5, TRAF6, TRAF7, TRAIP, TRAP1, TRAT1, TREM2, TRIAP1, TRIB1, TRIB2,
TRIB3, TRIM13, TRIM15, TRIM16, TRIM22, TRIM24, TRIM25, TRIM32, TRIM33, TRIM38, TRIM39, TRIM40, TRIM5, TRIM59, TRIM62, TRIM67, TRIM68, TRIM8, TRIO, TRIP10, TRIP6, TRPM4, TRPS1, TSC1, TSC2,
TSG101, TSKU, TSPAN14, TSPAN15, TSPAN5, TSPAN6, TSPYL2, TSPYL5, TSSK3, TSSK4, TSSK6, TTC21B, TTI1, TTK, TULP3, TUT4, TWIST1, TWSG1, TXK, TXN, TYK2, TYRO3, UACA, UBA5, UBA52,
UBASH3A, UBB, UBC, UBD, UBE2B, UBE2I, UBE2N, UBE2O, UBE3A, UBQLN1, UBR1, UBR2, UBR5, UCHL1, UCHL5, UFL1, UFM1, UFSP2, ULK1, ULK3, ULK4, UNC5B, UNC5CL, URI1, USP15,
USP17L2, USP18, USP20, USP33, USP34, USP47, VANGL2, VAPA, VASN, VAV1, VAV2, VAV3, VDAC2, VEGFA, VEGFC, VIP, VNN1, VRK2, VRK3, VSIR, VTN, VWA2, VWC2, VWC2L, VWCE,
WFS1, WIF1, WLS, WNK2, WNT1, WNT10B, WNT11, WNT16, WNT2, WNT2B, WNT3A, WNT4, WNT5A, WNT5B, WNT7A, WNT7B, WNT8A, WNT8B, WNT9A, WTIP, WWC1, WWC2, WWC3, WWOX, WWTR1,
XBP1, XDH, XIAP, XPO1, YAP1, YBX3, YWHAB, YWHAE, YWHAG, YWHAH, YWHAQ, YWHAZ, ZAP70, ZBED3, ZBP1, ZC3HC1, ZDHHC13, ZDHHC17, ZEB1, ZEB2, ZFAND6, ZFP91, ZFYVE28, ZFYVE9, ZGPAT,
ZIC1, ZMYND11, ZNF205, ZNF366, ZNF385A, ZNF423, ZNF536, ZNF622, ZNF675, ZNF703, ZNRF3, ZP3, ZRANB1, ZSWIM2
